microRNA set: tube formation (GO:0035148)
Species: Mus musculus
Database: miEAA, GO Annotations indirect mature

microRNAs (55):
mmu-miR-106a-5p, mmu-miR-466d-5p, mmu-miR-223-3p, mmu-miR-381-3p, mmu-miR-1950, mmu-miR-149-5p, mmu-miR-466f-3p, mmu-miR-15a-5p, mmu-miR-126a-3p, mmu-miR-380-3p, mmu-miR-9-5p, mmu-miR-34a-3p, mmu-miR-29b-3p, mmu-miR-17-5p, mmu-miR-466k, mmu-miR-500-3p, mmu-miR-466i-5p, mmu-miR-878-5p, mmu-miR-344c-3p, mmu-miR-20b-5p, mmu-miR-3071-5p, mmu-miR-146a-3p, mmu-miR-451a, mmu-miR-5110, mmu-miR-139-5p,
mmu-miR-146a-5p, mmu-miR-466l-5p, mmu-miR-20a-5p, mmu-miR-541-5p, mmu-miR-93-5p, mmu-miR-146b-5p, mmu-miR-16-5p, mmu-miR-34a-5p, mmu-miR-24-3p, mmu-miR-654-3p, mmu-miR-1941-5p, mmu-miR-881-3p, mmu-miR-499-5p, mmu-miR-344-3p, mmu-miR-539-3p, mmu-miR-466q, mmu-miR-338-5p, mmu-miR-1188-5p, mmu-miR-340-5p, mmu-miR-17-3p, mmu-miR-34c-5p, mmu-miR-329-3p, mmu-miR-466i-3p, mmu-miR-150-5p, mmu-miR-362-3p,
mmu-miR-590-3p, mmu-miR-22-3p, mmu-miR-501-3p, mmu-miR-106b-5p, mmu-miR-10a-5p
